# ZNF836 (zinc finger protein 836)

Organism: Homo sapiens
Source: ChEA3, ARCHS4 co-expression library
Content: the 300 genes whose expression follows the factor's most closely across public RNA-seq samples

Co-expressed genes (300):
MARCHF6, NOG, SLC25A45, SPATA4, PCDHB1, ZNF91, ABCD4, HTATSF1P1, SUZ12P1, RUFY2, SLC60A2P1, ICA1L, VRK3, SHOX, PDZD7, RBM22P2, GANAB, ZNF66, ZBTB8B, ZNF688, U2AF2, ZNF333, PDE11A, TMEM68, ALG14,
FAM124A, MARVELD2, EIF4G1, MOGAT3, ZNF557, PLD5, PGBD4, HDGF, ZNF891, MARCKSL1P2, CNR2, SPATA17, BTBD7P1, ZNF713, HMGN1P14, LRRC59, RPL17P49, ZNF320, LRTM1, ZNF414, TAF1A, LPIN3, PRRC2A, RHD, NFE2L1,
IZUMO1, CATSPERG, UPF1, TCF23, HDLBP, MTHFD2P1, NACC1, GNB1, HCAR1, GCN1, VARS1, PTPA, SEC61A1, INPPL1, DAAM1, ZBTB20, ZNF793, AMD1P4, P4HB, RNF122, NOP9, SMG5, PRPF19, ANKRD44, MYO15A,
RAD23B, MGAT4B, TAOK2, ATXN7L3, CEP43, NPFFR1, TRIM28, TFAP4, CLUH, CA5A, FAM168B, SYT14, STPG1, ZNF253, RAD52, BCDIN3D, MORN3, AKT1, MLEC, SZRD1, INTS1, ARF3, CACNA1A, PRKCSH, TTC39C,
BLTP2, CDC42BPB, TRAF7, NELFB, CRB1, TNRC6B, PKM, SLC4A2, CDH12, SDF4, FBXL20, NMTRS-TGA3-1, IGHD1-1, IGHD1-14, IGHD1-20, IGHD1-26, IGHD1-7, IGHD1OR15-1A, IGHD1OR15-1B, IGHD2-21, IGHD4-11, IGHD4-17, IGHD4-23, IGHD4-4, IGHD4OR15-4A,
IGHD4OR15-4B, IGHD5-12, IGHD5-18, IGHD5-24, IGHD5-5, IGHD5OR15-5A, IGHD5OR15-5B, IGHD6-13, IGHD6-19, IGHD6-25, IGHD6-6, IGHD7-27, IGHVIII-22-2, TRBD1, TRDD1, TRDD2, TRDD3, TRIM60P10Y, ELOCP4, SND1, SULT1A1, ZNF716, IGHD3OR15-3A, IGHD3OR15-3B, CENPB,
TSPY21P, CAPNS1, AFMID, WIPF3, BAG6, ELOCP13, FAM120A, KRTAP5-14P, FAM221A, MOGS, GPLD1, NEK8, OR7D2, YWHAEP2, EIF3B, ZBTB8A, MARVELD3, MTND4P30, SCLY, TSPY16P, MTND3P3, ZC3H8, TMEM266, IGHD2OR15-2A, IGHD2OR15-2B,
ANO5, MFN2, ZNF382, COA8, METTL2A, ZNF506, ZNF829, LMNB2, NTNG1, YKT6, SCRIB, MTO1, ZNF26, USP5, SLC26A8, ELOCP9, CCNB3P1, GTF2IRD2, APH1A, CDY8P, KIR3DX1, HNRNPUL2-BSCL2, OR2A9P, GDPGP1, U2AF1L4,
ABL1, RAD54L2, ZNF70, TMEM105, CDKL1, PRR19, EEF2, ZSWIM1, HIRA, ATP1A1, ACIN1, SUPT6H, MINK1, SLFN12L, KDM5C, MTND3P20, NIFKP4, BPNT1, DVL1, SLC39A7, ANKRD52, BSG, CARM1, ZNF396, LYPD4,
GLYR1, MAS1, ZNF774, ERF, PES1, ZNF674, PTGR3, ZNF431, EIF4H, TTC17, ZC3H7B, TLCD2, NUCB1, RAB1B, PKD1L2, DNMT3A, PSMD3, TRIM72, MCF2L2, ZDHHC15, MAZ, NEURL4, ACTN4, IRAK1, YBX1,
TRAPPC2, HNRNPUL1, RHBG, ATAD3A, CHMP4B, DAZAP1, WDR1, ZNG1E, ZFP14, IZUMO2, APOOL, ASB3, CEP41, CA5B, ADGRD2, MIXL1, HNRNPAB, GTF3C1, MYO1C, ANKS4B, LAMP1, MYADML, PPP6R1, PPARA, TMEM259,
HNRNPA1P54, PCNX2, PLXNB2, INF2, SOX11, IDO2, ZNF500, FBXO48, GMCL1, LARP1, DNAJC5, ATN1, KLHL7, IGKV2D-36, TPTE2P2, KCTD19, NUGGC, CALR, HS3ST1, NOMO2, DIS3L, KIF6, SSRP1, POLN, ZNF598
